hypomyelinating leukodystrophy 21
Drosophila melanogaster, Alliance of Genome Resources disease annotations

A hypomyelinating leukodystrophy characterized by global developmental delay apparent from infancy with loss of motor, speech, and cognitive milestones in the first decades of life that has material basis in homozygous mutation in the POLR3K gene on chromosome 16p13.

Identifier: DOID:0070407
Synonyms: HLD21
Parent terms: is a autosomal recessive disease; is a hypomyelinating leukodystrophy
Evidence codes: IEA electronic annotation

Associated genes (1):
- Polr3K (RNA polymerase III subunit K): implicated via orthology, IEA based on POLR3K (Hsa)
